# VD9

Organism: Caenorhabditis elegans
Source: Alliance of Genome Resources curated wild-type expression

Ventral cord motor neuron, innervates ventral body muscles, probably reciprocal inhibitor

Genes expressed here (35):
- alr-1 (Homeobox ARX homolog alr-1): (L4 larva Ce, in situ reporter) PMID:32814896
- ced-10 (Ras-related protein ced-10): (Nematoda Life Stage, in situ reporter) PMID:11714673
- ceh-100 (Homeobox domain-containing protein): (L4 larva Ce, expression assay) PMID:32814896
- ceh-13 (Homeobox protein ceh-13): (L4 larva Ce, in situ reporter) PMID:32814896
- ceh-18 (Homeobox protein ceh-18;POU domain protein): (L4 larva Ce, in situ reporter) PMID:32814896
- ceh-20 (Homeobox protein ceh-20): (L4 larva Ce, expression assay) PMID:32814896
- ceh-21 (Homeobox protein ceh-21): (L4 larva Ce, in situ reporter) PMID:32814896
- ceh-30 (Homeobox protein ceh-30): (L4 larva Ce, in situ reporter) PMID:32814896
- ceh-38 (Homeobox protein ceh-38;One cut domain family member): (L4 larva Ce, in situ reporter) PMID:32814896
- ceh-39 (Homeobox protein ceh-39): (L4 larva Ce, in situ reporter) PMID:32814896
- ceh-41 (Homeobox domain-containing protein): (L4 larva Ce, in situ reporter) PMID:32814896
- ceh-44 (Homeobox protein cut-like ceh-44): (L4 larva Ce, expression assay) PMID:32814896
- ceh-48 (One cut domain family member): (L4 larva Ce, in situ reporter) PMID:32814896
- ceh-58 (Homeobox domain-containing protein): (L4 larva Ce, expression assay) PMID:32814896
- ceh-74 (Homeobox domain-containing protein): (L4 larva Ce, in situ reporter) PMID:32814896
- ceh-82 (Homeobox domain-containing protein): (L4 larva Ce, in situ reporter) PMID:32814896
- ceh-88 (Homeobox domain-containing protein): (L4 larva Ce, in situ reporter) PMID:32814896
- ceh-89 (Homeodomain-only protein): (L4 larva Ce, expression assay) PMID:32814896
- dop-3 (Dopamine receptor 3): (Nematoda Life Stage, in situ reporter) PMID:33378642
- dve-1 (Homeobox protein dve-1): (L4 larva Ce, in situ reporter) PMID:32814896
- flp-3 (TPLGTMRF-amide): (dauer larva Ce, in situ reporter) PMID:33378642
- ina-1 (Integrin alpha ina-1): (L4 larva Ce, in situ reporter) PMID:31461926
- kin-20 (Casein kinase I isoform delta): (L1 larva Ce, in situ reporter) PMID:31910362; (L2 larva Ce, in situ reporter) PMID:31910362
- lin-39 (Homeobox protein lin-39): (Nematoda Life Stage, in situ reporter) PMID:35226663; (L4 larva Ce, in situ reporter) PMID:32814896; 1 more
- lin-41 (Protein lin-41): (Nematoda Life Stage, expression assay) PMID:35622497
- mab-5 (Homeobox protein mab-5): (Nematoda Life Stage, in situ reporter) PMID:35226663; (L4 larva Ce, in situ reporter) PMID:32814896
- npr-1 (Neuropeptide receptor npr-1): (Nematoda Life Stage, in situ reporter) PMID:11896167
- nsy-7 (Transcription factor nsy-7): (L4 larva Ce, in situ reporter) PMID:32814896
- unc-25 (Glutamate decarboxylase;Glutamate decarboxylase 1): (Nematoda Life Stage, in situ reporter) PMID:10414952; (Nematoda Life Stage, in situ reporter) PMID:9880574; 2 more
- unc-30 (Homeobox domain-containing protein;Homeobox protein unc-30): (Nematoda Life Stage, expression assay) PMID:31902393; (L4 larva Ce, in situ reporter) PMID:32814896
- unc-46 (Lysosome-associated membrane glycoprotein 5): (Nematoda Life Stage, in situ reporter) PMID:27740909; (Nematoda Life Stage, in situ reporter) PMID:33378642
- unc-47 (Vesicular GABA transporter): (Nematoda Life Stage, in situ reporter) PMID:27740909; (Nematoda Life Stage, in situ reporter) PMID:10414952; 1 more
- unc-55 (Nuclear hormone receptor unc-55): (Nematoda Life Stage, in situ reporter) PMID:23376536
- unc-62 (Homeobox protein unc-62): (L4 larva Ce, in situ reporter) PMID:32814896
- zag-1 (Zinc finger E-box-binding homeobox protein zag-1): (L4 larva Ce, in situ reporter) PMID:32814896

Identifier: WBbt:0004593
Parent terms: is a ventral cord neuron; is a VD neuron
